# amblyopia

Organism: Caenorhabditis elegans
Source: Alliance of Genome Resources disease annotations
Evidence codes: IEA electronic annotation

An eye disease that is characterized by poor vision in one eye resulting from the brain failing to process inputs from one eye and over time favors the other eye. The weaker or lazy eye often wanders inward or outward.

Associated genes (1):
- let-23 (Receptor tyrosine-protein kinase let-23;receptor protein-tyrosine kinase): marker via orthology, IEA based on Erbb2 (Rno), Erbb3 (Rno), Erbb4 (Rno)

Identifier: DOID:10376
Synonyms: amblyopias; Anisometropic Amblyopia; anisometropic amblyopias; Developmental Amblyopia; Developmental Amblyopias; lazy eye
Parent terms: is a eye disease; is a Vision Disorders; is a brain disease
